Cytosine deaminase (AICDA)
Therapeutic Target Database, clinical trial target

Gene: AICDA
Synonyms: Activationinduced cytidine deaminase; AICDA
Class: Carbon-nitrogen hydrolase
EC number: EC 3.5.4.38
Function: Single-stranded DNA-specific cytidine deaminase. Involved in somatic hypermutation, gene conversion, and class- switch recombination in B-lymphocytes. Required for several crucial steps of B-cell terminal differentiation necessary for efficient antibody responses. May also play a role in the epigenetic regulation of gene expression by participating in DNA demethylation.

Drugs by highest clinical status
Phase 1: JX-929 (modulator)
